# LMX1B human tf ARCHS4 coexpression

Organism: Homo sapiens
Source: Enrichr library ARCHS4 TFs Coexp
Set type: genes whose expression correlates most with the named gene across public RNA-seq samples
Resource: http://amp.pharm.mssm.edu/archs4

Genes (299):
SLC9A4, RP11-64B16.2, ADAMTSL3, IRX3, AP1S3, GOLGA3, AIRE, DHX40, AC011933.2, RPL36AP21, NPFFR1, PRH2, RPSAP74, ELAVL2, RWDD1, AC019181.3, RP11-356M20.2, NPAS3, AC008914.1, ZNF793, FRMPD1, RP11-364M6.1, SULF2, SYNE4, CICP27,
DDX20, HIPK2, ZNF765, WDR97, IQANK1, TBC1D10B, NUGGC, RP11-77K12.1, KRI1, HTN1, TSHZ2, RP11-362F19.2, PSMG4, OR7E162P, AP1M1, MYCBPAP, FOXO3, CTB-88F18.3, IGSF3, STARD10, PCDHGB6, CPT1C, RPL13AP, PEG10, RPSAP5,
XKR4, ZBTB8B, RPL32P34, FAM221A, FNBP1P1, HNRNPA1P44, LRRC74B, STX1B, PHYHD1, RPL27AP, CTD-2510F5.6, IHO1, CARD14, ESRP2, RSKR, CTD-2245F17.3, SYNJ2BP, CLIC3, ZNF8, OLA1P2, IRX1, MTND2P40, RP11-47I22.4, RP11-534L20.4, PTMA,
GUCY1B2, RP11-364B6.2, MOCS3, RUFY3, GLRA3, AC016712.1, NRDE2, HID1, RPS12P21, LRP2, AL354828.2, TMEFF1, PRB2, AGBL4, APOBR, RP11-452G18.2, RPSAP10, RPL23AP37, SCN3B, KIR3DX1, PRR19, XPNPEP3, SYT13, CACNG4, PROSER3,
CLCC1, ABHD6, RP5-1000K24.2, PRR27, TMEM266, CTD-2521M24.4, PTGR2, OR6K1P, ZNF527, KRT8, SFI1, TRIM37, HTN3, RP4-701O16.5, U2AF1, ADHFE1, SRGAP3, LLGL2, HCAR1, CFDP1, CELSR2, COLEC12, TANC2, NAA16, MTND2P12,
NCAM1, DMWD, PRB4, RP11-522B15.1, RP11-119H12.1, PRH1, IRX2, CYB561, SRGAP1, DDR1, PDE12, MYEF2, RFX1, SPIRE2, ZNF774, MAP6, NIM1K, PSME2P2, IFT22, PBX3, ZNF66, AUTS2, RPL17P44, NOVA1, PTCHD1,
C2CD4D, EN2, CA5A, TUBA1A, RPL23AP29, TMEM178B, DISP2, TCTN1, LY6G5C, RPL24P7, RP11-348H3.2, IRX5, MTFMT, AJAP1, ZNF99, ADGRG1, FAM120A2P, GNRHR2, BCAS3, POU6F2, RPL24P2, LMX1A, GS1-393G12.13, TRIM67, BCAM,
C4orf36, TSLIG3C, PAK4, PCDHGA8, AC156455.2, HYKK, RPL23AP48, ZNF713, RAD9B, HSP90AB7P, ZNF273, HERC2P5, RPS6KB1, AC083899.1, SEM1P1, RP11-574M7.2, BNIP3P28, AC110926.4, EBF2, HOXC4, APPBP2, TRAPPC2B, PTPRD, SMIM31, CST5,
PBX1, AC138517.6, KCNG4, CACNG8, CCNB3P1, BASP1, ARL5C, RP11-382D8.5, AC007969.5, RPSAP43, SPP2, GTF2IRD2, SCUBE2, HERC2P8, NSG2, PRR4, ATP8A2P1, ELOCP33, LINC02210, LCN1, ZNF154, TMEM213, MNT, FUT2, GAP43,
GREB1, KCTD19, TFAP2B, SMR3B, WDR90, DACH1, SLC13A5, CDK10, ELOCP2, SP6, RP11-1134I14.2, ZNF490, GATA3, YAF2, AC073065.3, SLC39A6, LRRTM2, TMEM192, VANGL2, ZNF835, USP8, RP11-79E3.1, VWC2, GFRA1, CA6,
BMP7, CCDC142, MRPL9, RPL35P1, SLC25A16, PLXNA3, MEIS3, SPDEF, SBK1, PRB3, MCF2L2, FGFBP3, BCAS4, DCLK1, LINC03042, ODCP, ZNRF3, ARL14EP, ABI2, DAND5, RPS3P7, RPL23AP8, ERCC4, TP53AIP1, ATP9A,
UQCC3, CFAP74, WNT2B, NME2P1, CELF4, ASB18, CHRNA7, MORN3, STATH, MSX2, PTMAP3, RP11-483G21.3, SEMA4C, SYT12, KCNJ5, TFF1, XAGE3, SLITRK5, TCTN2, RP1-292B18.1, RP11-331G2.6, RILPL1, MLPH, CTD-2369P2.12
